Organism: Bos taurus
Source: Gene Ontology annotations
Aspect: biological process
Evidence codes: IBA biological aspect of ancestor

Genes annotated directly (1):
- RNF207 (ring finger protein 207): involved in, IBA

Further genes annotated to more specific terms (1):
- TBX2 (T-box transcription factor 2)

GO term: regulation of heart looping
Any process that modulates the frequency, rate or extent of heart looping.
Identifier: GO:1901207
Synonyms: regulation of cardiac looping
Parent terms: is a regulation of morphogenesis of an epithelium
Regulates: regulates heart looping
Child terms with annotated genes: negative regulation of heart looping (1)
